GO term: adenosine receptor binding
Species: Rattus norvegicus
Database: Gene Ontology annotations
Description: Binding to an adenosine receptor.
Identifier: GO:0031685
Parent terms: is a G protein-coupled receptor binding
Child terms with annotated genes: A1 adenosine receptor binding (3); A2A adenosine receptor binding (3)
Aspect: molecular function
Evidence codes: IEA electronic annotation; ISO sequence orthology

Genes annotated directly (1):
- Usp4 (ubiquitin specific peptidase 4): enables, IEA; ISO

Further genes annotated to more specific terms (6):
Grm5 Hspa8 Necab2 P2ry1 P2ry2 Tsnax
